Organism: Homo sapiens
Source: miEAA, miRTarBase mature

microRNAs (1):
- hsa-miR-30e-3p

microRNA set: FAM47E
